GO0035813 regulation of renal sodium excretion
Homo sapiens, miEAA, miRWalk GO mature

microRNAs (5):
hsa-miR-802 hsa-miR-335-5p hsa-miR-26b-5p hsa-miR-155-5p hsa-miR-124-3p
